# myeloid leukemia

Organism: Homo sapiens
Source: Alliance of Genome Resources disease annotations
Evidence codes: IAGP association of genotype and phenotype; IDA direct assay; IEA electronic annotation; IEP expression pattern; IMP mutant phenotype

A leukemia that is located in myeloid tissue.

Associated genes (23):
- CAMLG (calcium modulating ligand): marker, IEP PMID:12031912
- CBX7 (chromobox 7): implicated, IDA PMID:26343356
- CSF3 (colony stimulating factor 3): marker, IEP PMID:7510191
- ERG (ETS transcription factor ERG): implicated, IMP PMID:23719302
- FGFR1 (fibroblast growth factor receptor 1): implicated, IMP PMID:19506298
- GATA2 (GATA binding protein 2): implicated, IAGP PMID:19304323
- GSTM1 (glutathione S-transferase mu 1): implicated, IAGP PMID:11906705; IAGP PMID:16313269
- GSTP1 (glutathione S-transferase pi 1): implicated, IAGP PMID:20843134
- GSTT1 (glutathione S-transferase theta 1): implicated, IAGP PMID:18760837; IAGP PMID:21254556
- IFNG (interferon gamma): implicated, IAGP PMID:20959405
- IGFBP3 (insulin like growth factor binding protein 3): marker, IEP PMID:23716272
- MEIS3P2 (Meis homeobox 3 pseudogene 2): implicated via orthology, IEA based on CUP9 (Sce)
- MN1 (MN1 proto-oncogene, transcriptional regulator): implicated, IAGP PMID:7731705
- MPL (MPL proto-oncogene, thrombopoietin receptor): marker, IEP PMID:10621836
- NSD3 (nuclear receptor binding SET domain protein 3): implicated, IAGP PMID:11986249
- PDGFRA (platelet derived growth factor receptor alpha): implicated, IMP PMID:24486648
- PECAM1 (platelet and endothelial cell adhesion molecule 1): marker, IEP PMID:23772643
- PRAME (PRAME nuclear receptor transcriptional regulator): implicated, IMP PMID:16103086
- SNCA (synuclein alpha): marker, IEP PMID:21264917
- SRSF1 (serine and arginine rich splicing factor 1): marker, IEP PMID:23228155
- TGIF2 (TGFB induced factor homeobox 2): implicated via orthology, IEA based on CUP9 (Sce)
- TGIF2LX (TGFB induced factor homeobox 2 like X-linked): implicated via orthology, IEA based on CUP9 (Sce)
- UGT1A1 (UDP glucuronosyltransferase family 1 member A1): implicated, IAGP PMID:23609856

Shown not to apply (1):
- GSTT1 : not implicated, IAGP PMID:16313269

Further genes annotated to more specific terms (170):
ABCB1, ABCC2, ABCC3, ABCG2, ABL1, ACE, ACSL6, AGT, AKAP12, AKT1, ANAPC2, ARHGAP26, ARID4A, ASXL1, BCL2, BCL2L1, BCL2L10, BCR, BMI1, BRD7, BTG1, CALR, CASP6, CBFB, CBL,
CCL2, CCNA1, CCND1, CCR2, CD36, CD40, CD86, CDH1, CDKN1B, CDKN2A, CDKN2B, CEBPA, CFHR1, CFLAR, CHI3L1, CHIC2, CHORDC1, CREBBP, CRKL, CSF2, CSF3R, CTLA4, CXCR4, CYP1A1, CYP2B6,
CYP2D6, CYP3A5, DLEC1, DNMT1, DNMT3A, DNMT3B, E2F1, EPHX1, ERBB3, ERCC1, ERCC2, ETV6, EZH2, F3, FADD, FANCA, FANCC, FAS, FASLG, FCGR2A, FERMT2, FERMT3, FGFR3, FLT3, GAB2,
GATA1, GFI1, GFI1B, GMPS, GPI, GPX1, GSR, HES1, HLA-DQA1, HLA-DQB1, HMOX1, IDH1, IDH2, IER2, IL10, IL1A, IL1B, IL1RN, IL6, IRF8, ITGAV, ITGB3, JAK2, JAK3, KAT6A,
KDM6A, KIT, KLF1, KMT2A, KMT2E, KRAS, LPP, MDM2, MEFV, MIR150, MIR155, MLLT10, MRTFA, MTHFR, MTRR, MYBL2, MYC, NAT2, NCAM1, NCOA2, NCSTN, NF1, NOS3, NPM1, NQO1,
NRAS, NSD1, NUP214, NUP98, PHF6, PICALM, PLAT, PLCB1, PML, PRPF8, PTPN11, PTPN6, RARA, RUNX1, SAMHD1, SENP7, SF3B1, SH2B3, SH3GL1, SIPA1, SMAD4, SNCB, SOCS1, SOD2, SPI1,
SRSF2, SRSF4, STAT5A, TCN2, TERT, TET2, TFPI2, TFR2, TGFB1, TNFSF9, TOP2A, TOP2B, TP53, TYMS, USP15, VEGFA, XRCC1, ZBTB16, ZFP91, ZRSR2

Identifier: DOID:8692
Synonyms: Granulocytic Leukemia; granulocytic leukemias; leukaemia myelogenous; Myelocytic Leukemia; Myelocytic Leukemias; Myelogenous Leukemia
Parent terms: is a leukemia
Child terms with annotated genes: juvenile myelomonocytic leukemia (10); atypical chronic myeloid leukemia, BCR-ABL1 negative (1); chronic myelomonocytic leukemia (6); monocytic leukemia (1); chronic myeloid leukemia (61); myeloid sarcoma (3); acute myeloid leukemia (144)
